Organism: Homo sapiens
Source: miEAA, GO Annotations indirect mature

microRNAs (32):
- hsa-miR-3135b
- hsa-miR-3689d
- hsa-miR-3714
- hsa-miR-6822-3p
- hsa-miR-4488
- hsa-miR-4447
- hsa-miR-4727-3p
- hsa-miR-940
- hsa-miR-564
- hsa-miR-6808-5p
- hsa-miR-1286
- hsa-miR-8057
- hsa-miR-760
- hsa-miR-5000-3p
- hsa-miR-4436a
- hsa-miR-6806-5p
- hsa-miR-3677-5p
- hsa-miR-4697-5p
- hsa-miR-4460
- hsa-miR-4430
- hsa-miR-6893-5p
- hsa-miR-370-5p
- hsa-miR-1237-5p
- hsa-miR-3652
- hsa-miR-6846-5p
- hsa-miR-4472
- hsa-miR-1296-3p
- hsa-miR-615-3p
- hsa-miR-6755-5p
- hsa-miR-6848-5p
- hsa-miR-6851-5p
- hsa-miR-124-3p

microRNA set: spermine:oxygen oxidoreductase (spermidine-forming) activity (GO:0052901)
